immunoglobulin alpha deficiency
Xenopus laevis, Alliance of Genome Resources disease annotations

A B cell deficiency that is an autosomal recessive disorder that has material basis in mutation in the IgA (CD79 alpha) antigen receptor.

Identifier: DOID:0060025
Synonyms: gamma-A-globulin deficiency; IgA deficiencies; IgA deficiency
Parent terms: is a autosomal recessive disease; is a dysgammaglobulinemia; is a B cell deficiency
Evidence codes: IEA electronic annotation

Associated genes (2):
- ctla4.L (cytotoxic T-lymphocyte associated protein 4 L homeolog): implicated via orthology, IEA based on CTLA4 (Hsa)
- ctla4.S (cytotoxic T-lymphocyte associated protein 4 S homeolog): implicated via orthology, IEA based on CTLA4 (Hsa)
